Organism: Homo sapiens
Source: KEA3, STRING.bind library
Content: physical partners from STRING

Interacting proteins (31):
BAD, BCLAF1, CARD11, CDC42, GADD45GIP1, GNAZ, H2AZ1, H2AZ2, MAPK3, PDPK1, PLCB1, PLCB2, PLCB3, PLCB4, PRKCA, PRKCB, PRKCE, PRKCG, PRKCQ, RAC1, RAC2, RAC3, RHOA, RHOB, RHOC,
SDC2, SHC1, SNCA, STAT1, TAB1, TP53

Kinase: PRKCD (protein kinase C delta)
